Cytoplasmic Ribosomal Proteins
Homo sapiens, miEAA, miRPathDB WikiPathways mature

microRNAs (41):
hsa-let-7a-5p, hsa-miR-100-5p, hsa-miR-1180-3p, hsa-miR-1250-5p, hsa-miR-125b-5p, hsa-miR-1260b, hsa-miR-1296-5p, hsa-miR-1301-5p, hsa-miR-15b-5p, hsa-miR-16-5p, hsa-miR-182-5p, hsa-miR-186-5p, hsa-miR-1914-5p, hsa-miR-193b-3p, hsa-miR-22-3p, hsa-miR-31-5p, hsa-miR-3200-3p, hsa-miR-323b-5p, hsa-miR-324-3p, hsa-miR-331-3p, hsa-miR-3945, hsa-miR-410-5p, hsa-miR-4433a-5p, hsa-miR-4464, hsa-miR-4477a,
hsa-miR-452-5p, hsa-miR-4661-3p, hsa-miR-4676-3p, hsa-miR-4748, hsa-miR-484, hsa-miR-494-5p, hsa-miR-615-3p, hsa-miR-6502-5p, hsa-miR-652-3p, hsa-miR-6717-5p, hsa-miR-6828-3p, hsa-miR-744-5p, hsa-miR-766-3p, hsa-miR-892c-3p, hsa-miR-92a-3p, hsa-miR-99a-5p
